follicle-stimulating hormone activity
Macaca mulatta, Gene Ontology annotations

The action characteristic of follicle-stimulating hormone (FSH), a gonadotrophic glycoprotein hormone secreted, in mammals, by the anterior pituitary gland. Upon receptor binding, FSH stimulates growth of Graafian follicles in the ovaries in females, and stimulates the epithelium of the seminiferous tubules to increase spermatogenesis.

Identifier: GO:0016913
Synonyms: follicle stimulating hormone activity; follitropin activity; FSH activity
Parent terms: is a hormone activity
Aspect: molecular function
Evidence codes: IEA electronic annotation; ISS sequence or structural similarity

Genes annotated directly (2):
- CGA (glycoprotein hormones, alpha polypeptide): enables, IEA; ISS
- FSHB (follicle stimulating hormone subunit beta): enables, IEA
